# Mouse 318 CT SUB

Organism: Mus musculus
Source: Enrichr library Allen Brain Atlas 10x scRNA 2021
Set type: marker genes of a cell type
Resource: https://portal.brain-map.org/

Up-regulated or higher (6):
Arpc3, Crem, Gm11417, Gm17202, Lipe, Xkr6

Down-regulated or lower (100):
Map3k2, Tmem178b, Mef2c, Rora, Ogt, Clta, Reps2, Eef2, Sphkap, Pmm1, Rpl12, Frmd5, Cap2, Rnf220, Nav1, Kctd16, Rplp0, Frmd4a, Man1a2, B230219D22Rik, Clasp2, Pdcd4, mt-Nd3, Astn2, Plekhj1,
Rpl27-ps3, Scn2b, Cntn5, Anp32a, Micu3, Hdac9, Nub1, Tenm4, Rps20, Rpl10a, Selenof, Rps9, H3f3a, Tsn, Astn1, Rgs17, Rpl18, Grik2, Tnrc6b, Shank1, Ntrk3, Trim2, Rpl7, Rps18, Tmem106b,
Syne1, Gm10684, AC165953.2, Scd2, Clcn3, Pam, Sorbs2, Magi1, Mrpl58, Cacna1b, Rufy3, C1ql3, Kcnip4, Rpl39, Cdk5r1, Mtif2, Sumf1, Herc3, Kcnj3, Dnajb14, Tcp1, Rpl28, Eif3h, Mzt1, Immp1l,
1500011B03Rik, Lrif1, Atp5pb, Camk2n2, Acadl, Gria4, Cplx1, Cox7a2l, Tom1l2, Kcnb2, Tnr, Epo, Stau2, Phactr3, Slc25a27, Atp6v0e2, Gria1, Peg3, Zeb2, Rpl5, H2bc27, Nsg1, Sntg1, Lrfn5, Rps18-ps5
